Gene set: MP:0001715 placental labyrinth hypoplasia
Species: Mus musculus
Database: Enrichr library MGI Mammalian Phenotype 2017
Set type: genes associated with a phenotype

Genes (15):
- Dlk1 (delta like non-canonical Notch ligand 1)
- Ttpa (tocopherol (alpha) transfer protein)
- Pparg (peroxisome proliferator activated receptor gamma)
- Csf2 (colony stimulating factor 2 (granulocyte-macrophage))
- Egfr (epidermal growth factor receptor)
- Fzr1 (fizzy and cell division cycle 20 related 1)
- Cdh1 (cadherin 1)
- Hoxa13 (homeobox A13)
- Paxip1 (PAX interacting (with transcription-activation domain) protein 1)
- Myc (Myc proto-oncogene, bHLH transcription factor)
- Ago2 (argonaute RISC catalytic subunit 2)
- Elavl1 (ELAV like RNA binding protein 1)
- Zfp36l1 (zinc finger protein 36, C3H type-like 1)
- Ddx11 (DEAD/H box helicase 11)
- Ccnc (cyclin C)
